Organism: Pseudomonas aeruginosa PAO1
Source: Gene Ontology annotations
Aspect: biological process
Evidence codes: IMP mutant phenotype

Genes annotated directly (1):
- PA0907 (hypothetical protein): involved in, IMP PMID:26100878

GO term: positive regulation of programmed cell death
Any process that activates or increases the frequency, rate or extent of programmed cell death, cell death resulting from activation of endogenous cellular processes.
Identifier: GO:0043068
Synonyms: up regulation of programmed cell death; up-regulation of programmed cell death; upregulation of programmed cell death
Parent terms: is a regulation of programmed cell death; is a positive regulation of cellular process
Regulates: positively regulates programmed cell death
